ZNF749 (zinc finger protein 749)
Homo sapiens, ChEA3 tissue library, brain

Content: genes co-expressed with the factor in samples of this tissue

Co-expressed genes (300):
IGHVIII-20-2 RP11-259P15.4 RP3-520B18.1 AC013267.1 MEIOB TPT1P13 CTD-2345M20.2 AC006042.8 MRM3P1 RP11-21I4.2 RP11-443I9.1 RP11-351O1.4 RP11-393K19.1 CTD-3148I10.9 RP11-478H16.1 DNAJC19P5 HSBP1 RPL30P2 OR51B3P MRPS26 RP11-347C12.9 RP11-602M11.4 ITGA6 RP11-1072C15.1 ZNF123P
OR7E91P RP11-30B1.1 YEATS4 VRK2 LYZL6 PCBP2P3 LRRC75A LYPLA2P2 MAP2K6 PRAMEF20 IGLV4-60 E2F4 CPSF2 LRRN4 TSPAN18 HSPD1P5 FTH1P26 JPT1 RMI2 TVP23B MAGEB17 ATP5F1AP4 AC009963.6 LCE2B RBMXL3
RPS2 KRT223P RP11-48B3.2 C11orf24 ARPC3P5 RP11-483E23.9 PCDHB2 PROS2P RPS2P55 SNRPGP14 ZNF462 SLC67A2 RP11-419M24.1 PMFBP1 ATP5ME ALOX12B RP11-295H24.3 OR10AC1 ADH5 AC004692.5 FANCB RP11-224O19.5 BNIP3P31 TRIM80P ZCCHC4
GOLGA2P2Y RPS14P8 MRPL15 RP11-686D22.10 MTND5P20 CENPV PDX1 METTL1 NACA SMARCC1 VN1R80P RCC2 LMNB1 AC023449.2 PLEKHF1 TBC1D3I RPL17P22 SMARCA4 SFI1 EIF4A1 RP4-765C7.2 LAPTM4B FHIP1A CD24 IMMT
RP11-676F20.2 CTB-54O9.9 PANX3 RP11-471G13.2 NPM1P25 HAO2 RPS26 UBE2SP2 UGGT2 MPPE1P1 PRRC2C ERCC6L AC025335.1 RP11-118B18.3 RAC1P8 TOMM6 HMGN2 SLCO5A1 KRT10 OSTCP8 NPIPB6 EZH2 DNAJB1P1 EIF4A2P5 USP17L13
RPL39P26 CBX1 SSB HNRNPA2B1 MORC1 TBXA2R RP11-134F2.8 CTC-459F4.7 RP11-622C24.1 MYCN VPS26A GOLGA2P3Y RAN DYNLL1P1 GEMIN7 NKAIN1 DYNLL1P4 NOP53 H2AZ1 SNX2 GOLGA2P10 RP11-479I16.2 OR2AP1 CICP17 ARHGAP19
KARS1 MLECP1 RP11-618M23.1 HNRNPR AC016739.2 SAE1 RP11-51L5.5 NME1 RP11-234N17.1 HOXD8 IGHV3-35 RPS27 RP4-639J15.2 YBX1 SLC10A3 ODC1 CTD-2022H16.3 PTGIS GRTP1 C8orf76 KLHL23 RPL6 EVI5 RPAIN KB-1683C8.1
AP000445.2 XKRYP3 RP11-1149M3.2 CTD-2396E7.7 RP11-256K9.1 RPS13 AC010970.2 RPL7A NDUFS4 CIAO2A AC016724.6 TAL2 PSME2 NOX1 PTMA NDUFB4 NACA2 SF3B2 ZNF296 TRIM71 NF1P11 TMEM131L POP1 EEF1GP2 AC087499.4
ZKSCAN5 FAM32A RALGAPA1P1 HNRNPM RPS26P31 USP17L14P POU1F1 LINC03124 PPA1 GLRX5 HSD17B10 HMGN1 SLC25A3P1 TSBP1 SAAL1 RTTN LSM4 EIF4A1P5 NLGN4Y BX682235.1 SEC63P1 HOXD4 HMGN3 RBM3 AP000580.1
RP11-492M19.3 CCT6A ACSS3 SAPCD2 ENTR1 RP11-597M17.3 PLAGL2 IPO7P1 PRR13P3 SLC9A8 PGD RP11-792A8.1 TSPAN14 CBX2 ALG1L14P CCNJ ZNF20 MARCKSL1 RP11-211G3.2 AKAP9 NDUFA12 BLMH RP1-138B7.6 TPST2P1 EIF3F
CTD-2510F5.6 RP11-19P22.10 RSL1D1 AC009474.2 MRPL15P1 ZNF971P RPSAP44 AKR1A1 DNAJC15 TMEM81 FRMD4B AC140725.7 SUMO2P19 LARP1P1 NUDT11 HNRNPH3 RPL14 ZFTA AC005722.4 PSPC1 SCNN1A PDCL3P7 MTFP1 RPL5P22 SEC61B
NMUR2 INHBB C1QBP RANBP1 RP11-864N7.2 RPLP0 CSTF3 RP11-709P2.1 ATP5F1EP2 PHYKPL KHDRBS1 APRT TFAM MRPL48 DHFR DUSP10 DMAC2 PIGL CTD-2192J16.22 CTC-499B15.1 ZNF516 CTD-2108O9.4 ZBED8L LSM1 NDUFA6
